MAP2K2 (Homo sapiens): relations recorded in curated interaction databases

MAP2K2 interacts with ACTL6A (BioGRID) [PMID 26186194]; AHCY (IntAct/BioGRID) [PMID 32707033]; ANAPC1 (BioGRID) [PMID 33961781]; APBA3 (BioGRID) [PMID 33961781]; APP (IntAct) [PMID 32814053]; ARAF (BIND/IntAct/BioGRID/HPRD) [PMID 11909642, 21988832, 24746704, 25852190, 31980649, 32296183 and 2 more]; ARHGDIA (IntAct/BioGRID) [PMID 32707033]; ARMCX5 (BioGRID) [PMID 33961781]; ART3 (BioGRID) [PMID 26186194]; ATR (BioGRID) [PMID 33961781]; BABAM1 (IntAct/BioGRID) [PMID 32707033]; BAG2 (IntAct/BioGRID) [PMID 31980649, 33961781]; BAG3 (BioGRID) [PMID 33961781]; BAG5 (BioGRID) [PMID 33961781]; BASP1 (IntAct/BioGRID) [PMID 32707033]; BBS2 (BioGRID) [PMID 33961781]; BBS7 (BioGRID) [PMID 33961781]; BLTP2 (BioGRID) [PMID 33961781]; BMPR1A (BioGRID) [PMID 27684187]; BRAF (IntAct/BioGRID/HPRD) [PMID 8668348, 17979178, 24746704, 25600339, 27034005, 28514442 and 3 more]; CALR (IntAct/BioGRID) [PMID 32707033]; CANX (IntAct/BioGRID) [PMID 32707033]; CAP1 (IntAct/BioGRID) [PMID 32707033]; CASP9 (HPRD) [PMID 12792650]; CBR1 (IntAct/BioGRID) [PMID 32707033].
MAP2K2 interacts with CCNDBP1 (IntAct/BioGRID) [PMID 25416956]; CCT6A (IntAct/BioGRID) [PMID 31980649]; CD70 (IntAct/BioGRID) [PMID 28514442, 33961781]; CDC37 (IntAct/BioGRID/HPRD) [PMID 10409742, 31980649, 33961781]; CDC42 (BioGRID) [PMID 31871319]; CDK1 (IntAct/BioGRID) [PMID 32707033]; CDK9 (BioGRID) [PMID 27684187]; CEP170 (BioGRID) [PMID 33961781]; CFTR (IntAct) [PMID 36012204]; CKB (IntAct/BioGRID) [PMID 32707033]; CLN6 (BioGRID) [PMID 33961781]; CNKSR1 (HPRD) [PMID 9427625]; CNOT3 (BioGRID) [PMID 33961781]; COPS5 (IntAct/BioGRID) [PMID 18230642, 18624398, 20936779]; CSE1L (IntAct/BioGRID) [PMID 32707033]; CUL7 (BioGRID) [PMID 33961781]; DIAPH1 (BioGRID) [PMID 35831314]; DLD (IntAct/BioGRID) [PMID 29128334]; DLG1 (IntAct) [PMID 21615688]; DMWD (BioGRID) [PMID 33961781]; DNAI2 (BioGRID) [PMID 33961781]; DNAJA1 (IntAct/BioGRID) [PMID 31980649]; DNAJA2 (IntAct/BioGRID) [PMID 31980649]; DNAJA3 (BioGRID) [PMID 33961781]; DNAJB1 (BioGRID) [PMID 33961781].
MAP2K2 interacts with DNAJB14 (BioGRID) [PMID 33961781]; DNAJB6 (BioGRID) [PMID 33961781]; DOCK7 (BioGRID) [PMID 33961781]; DSG1 (IntAct/BioGRID) [PMID 31980649]; DSP (IntAct/BioGRID) [PMID 31980649]; DUSP3 (HPRD) [PMID 10224087]; DVL2 (BioGRID) [PMID 35831314]; DYNC2I2 (BioGRID) [PMID 33961781]; EDRF1 (BioGRID) [PMID 33961781]; EEF1AKMT3 (BioGRID) [PMID 33961781]; EEF2 (IntAct/BioGRID) [PMID 32707033]; EGFR (BioGRID) [PMID 24797263]; EIF2A (BioGRID) [PMID 33961781]; EIF2S1 (IntAct/BioGRID) [PMID 31980649]; EIF2S3 (IntAct/BioGRID) [PMID 32707033]; EIF4H (IntAct/BioGRID) [PMID 32707033]; EIF5A (IntAct/BioGRID) [PMID 32707033]; ERF (BioGRID) [PMID 33961781]; ETFA (IntAct/BioGRID) [PMID 32707033]; EXPH5 (BioGRID) [PMID 33961781]; EZH2 (BioGRID) [PMID 36517590]; FAM20C (BioGRID) [PMID 32149426]; FAM83D (BioGRID) [PMID 33961781]; FAM83H (BioGRID) [PMID 33961781]; FAM91A1 (BioGRID) [PMID 33961781].
MAP2K2 interacts with FANCA (BioGRID) [PMID 33961781]; FKBP5 (BioGRID) [PMID 33961781]; FPR1 (BioGRID) [PMID 33961781]; FSCN1 (IntAct/BioGRID) [PMID 32707033]; GATD3 (IntAct) [PMID 32707033]; GDI2 (IntAct/BioGRID) [PMID 32707033]; GLO1 (IntAct/BioGRID) [PMID 32707033]; GOT2 (IntAct/BioGRID) [PMID 32707033]; GPI (IntAct/BioGRID) [PMID 32707033]; GRIN1 (HPRD) [PMID 10862698]; GRIN2D (HPRD) [PMID 10862698]; GSTM3 (BioGRID) [PMID 33961781]; HAUS6 (BioGRID) [PMID 33961781]; HEATR6 (BioGRID) [PMID 33961781]; HINT1 (IntAct/BioGRID) [PMID 32707033]; HLA-A (IntAct/BioGRID) [PMID 32707033, 34591642]; HMGB1 (IntAct/BioGRID) [PMID 32707033]; HNRNPK (IntAct/BioGRID) [PMID 32296183]; HNRNPL (BioGRID) [PMID 28611215]; HPS3 (BioGRID) [PMID 33961781]; HPX (IntAct/BioGRID) [PMID 31980649]; HSCB (IntAct/BioGRID) [PMID 28380382]; HSP90AA1 (IntAct/BioGRID/HPRD) [PMID 10409742, 31980649, 33961781]; HSP90AA4P (IntAct) [PMID 28514442]; HSP90AA5P (IntAct/BioGRID) [PMID 28514442, 33961781].
MAP2K2 interacts with HSP90AB1 (IntAct/BioGRID) [PMID 31980649, 33961781]; HSP90AB3P (IntAct/BioGRID) [PMID 28514442, 33961781]; HSP90AB4P (IntAct/BioGRID) [PMID 28514442, 33961781]; HSP90B1 (IntAct/BioGRID) [PMID 32707033]; HSPA1A (BioGRID) [PMID 31980649, 33961781]; HSPA1B (BioGRID) [PMID 31980649, 33961781]; HSPA2 (BioGRID) [PMID 33961781]; HSPA4 (IntAct/BioGRID/HPRD) [PMID 10409742, 31980649]; HSPA5 (IntAct/BioGRID) [PMID 31980649]; HSPA7 (BioGRID) [PMID 31980649, 33961781]; HSPA8 (IntAct/BioGRID) [PMID 28514442, 31980649, 33961781]; HSPA9 (IntAct/BioGRID) [PMID 31980649]; HSPBP1 (BioGRID) [PMID 33961781]; IMMT (IntAct/BioGRID) [PMID 31980649]; IPO5 (IntAct/BioGRID) [PMID 32707033]; IQGAP1 (BioGRID) [PMID 24639526, 35831314]; IQGAP2 (IntAct/BioGRID) [PMID 32707033]; IREB2 (BioGRID) [PMID 35831314]; ISYNA1 (IntAct/BioGRID) [PMID 32707033]; KIAA1549 (BioGRID) [PMID 17979178, 27034005, 28514442, 31980649, 32707033, 33961781]; KIFBP (BioGRID) [PMID 33961781]; KSR1 (IntAct/BioGRID/HPRD) [PMID 10409742, 11909642, 31980649, 32707033, 35271311]; KSR2 (IntAct/BioGRID) [PMID 32707033, 33961781]; LAMTOR3 (HPRD) [PMID 9733512]; LHCGR (BioGRID) [PMID 36736316].
MAP2K2 interacts with LIG4 (BioGRID) [PMID 22990118]; LRPPRC (IntAct/BioGRID) [PMID 32707033]; LRRC59 (IntAct/BioGRID) [PMID 32707033]; LRRK2 (IntAct) [PMID 31046837]; LRRN4CL (BioGRID) [PMID 33961781]; LUC7L (IntAct/BioGRID) [PMID 32707033]; LUC7L2 (IntAct/BioGRID) [PMID 32707033]; MACROD1 (BioGRID) [PMID 35831314]; MADD (BioGRID) [PMID 33961781]; MAGED2 (BioGRID) [PMID 33961781]; MAP1B (BioGRID) [PMID 36736316]; MAP2K1 (IntAct/BioGRID/HPRD) [PMID 10409742, 28514442, 32707033, 33961781, 35271311, 35831314]; MAP2K3 (IntAct/BioGRID) [PMID 32707033]; MAP4K1 (IntAct/BioGRID) [PMID 31980649]; MAPK1 (BIND/IntAct/BioGRID/HPRD) [PMID 10409742, 11134045, 11823456, 12788955, 21675959, 23519423]; MAPK3 (BIND/BioGRID/HPRD) [PMID 8226933, 8626767, 9006895, 11134045]; MAPK8 (BioGRID) [PMID 16533805]; MAPT (IntAct) [PMID 35063084]; MCC (IntAct) [PMID 17353931]; MCM3AP (BioGRID) [PMID 33961781]; MDC1 (IntAct/BioGRID) [PMID 32707033]; MEPCE (BioGRID) [PMID 17643375]; MOS (IntAct/BioGRID) [PMID 32296183]; MTHFD1 (IntAct/BioGRID) [PMID 32707033]; MUS81 (BioGRID) [PMID 33961781].
MAP2K2 interacts with NCAPG2 (BioGRID) [PMID 33961781]; NCL (IntAct/BioGRID) [PMID 31980649]; NEDD1 (BioGRID) [PMID 33961781]; NFE2L2 (BioGRID) [PMID 24704364]; NME2 (IntAct/BioGRID) [PMID 32707033]; NOCT (IntAct/BioGRID) [PMID 28514442]; NPAS1 (BioGRID) [PMID 33961781]; NPRL3 (BioGRID) [PMID 33961781]; NR2C2 (BioGRID) [PMID 30463901]; NR3C1 (BioGRID) [PMID 31182584]; NRAS (IntAct) [PMID 34591642]; NRBP1 (BioGRID) [PMID 33961781]; NTNG1 (BioGRID) [PMID 33961781]; OSGEP (BioGRID) [PMID 33961781]; OTULIN (BioGRID) [PMID 36398858]; P2RY10 (BioGRID) [PMID 33961781]; P4HB (IntAct/BioGRID) [PMID 32707033]; PAICS (IntAct/BioGRID) [PMID 32707033]; PALD1 (BioGRID) [PMID 33961781]; PANK4 (BioGRID) [PMID 33961781]; PARK7 (IntAct/BioGRID) [PMID 32707033]; PASK (BioGRID) [PMID 33961781]; PCNA (IntAct/BioGRID) [PMID 32707033]; PDIA6 (IntAct/BioGRID) [PMID 32707033]; PDLIM5 (BioGRID) [PMID 26344197].
MAP2K2 interacts with PEBP1 (IntAct/BioGRID) [PMID 32707033]; PEX14 (IntAct/BioGRID) [PMID 21525035]; PFN1 (IntAct/BioGRID) [PMID 32707033]; PGD (IntAct/BioGRID) [PMID 32707033]; PGK1 (IntAct/BioGRID) [PMID 32707033]; PGRMC1 (BioGRID) [PMID 31067491]; PHKA1 (BioGRID) [PMID 28514442, 33961781]; PI4K2B (BioGRID) [PMID 33961781]; PIK3R4 (BioGRID) [PMID 33961781]; PISD (BioGRID) [PMID 33961781]; PKM (IntAct) [PMID 24606918]; PLEKHA4 (BioGRID) [PMID 31091453]; POLA1 (BioGRID) [PMID 33961781]; PPA1 (IntAct/BioGRID) [PMID 32707033]; PPIP5K1 (BioGRID) [PMID 33961781]; PRDX1 (IntAct/BioGRID) [PMID 31980649]; PRKN (BioGRID) [PMID 35256949]; PSMA5 (BioGRID) [PMID 34831298]; PTK2 (BioGRID) [PMID 35831314]; PXN (BioGRID) [PMID 35831314]; RAC1 (BioGRID) [PMID 31871319]; RACK1 (IntAct/BioGRID) [PMID 32707033]; RAF1 (BIND/IntAct/BioGRID/HPRD) [PMID 9671314, 9808624, 11909642, 14724641, 16364241, 19058874 and 5 more]; RGS12 (HPRD) [PMID 17380122]; RHOA (IntAct/BioGRID) [PMID 31871319, 32707033].
MAP2K2 interacts with RHOBTB1 (BioGRID) [PMID 31871319]; RHOBTB2 (BioGRID) [PMID 31871319]; RHOD (BioGRID) [PMID 31871319]; RHOF (BioGRID) [PMID 31871319]; RHOH (BioGRID) [PMID 31871319]; RHOT1 (BioGRID) [PMID 33961781]; RHOU (BioGRID) [PMID 31871319]; RHOV (BioGRID) [PMID 31871319]; RICTOR (BioGRID) [PMID 33961781]; RIGI (BioGRID) [PMID 32513696]; RIPOR2 (BioGRID) [PMID 21988832]; RND2 (BioGRID) [PMID 31871319]; RPE (BioGRID) [PMID 26344197]; RPS6KA6 (IntAct/BioGRID) [PMID 32707033]; RTCB (IntAct/BioGRID) [PMID 32707033]; SERPINB2 (IntAct/BioGRID) [PMID 28514442, 33961781]; SHKBP1 (BioGRID) [PMID 33961781]; SHMT2 (IntAct/BioGRID) [PMID 32707033]; SLC25A11 (IntAct/BioGRID) [PMID 31980649]; SLC25A3 (IntAct/BioGRID) [PMID 31980649]; SMC1A (BioGRID) [PMID 33961781]; SMC3 (BioGRID) [PMID 33961781]; SNW1 (IntAct/BioGRID) [PMID 20467437]; SPAG9 (IntAct/BioGRID) [PMID 32707033]; SPRTN (BioGRID) [PMID 33567341].
MAP2K2 interacts with SRMS (IntAct/BioGRID) [PMID 32707033]; STIP1 (BioGRID) [PMID 33239621]; SUB1 (IntAct/BioGRID) [PMID 32707033]; TIPARP (BioGRID) [PMID 35439318]; TKT (IntAct/BioGRID) [PMID 32707033]; TNF (BioGRID) [PMID 26186194]; TPT1 (BioGRID) [PMID 28846114]; TRAF7 (BioGRID) [PMID 33961781]; TRIM25 (BioGRID) [PMID 29117863]; TRIM67 (BioGRID) [PMID 36215168]; TTF2 (BioGRID) [PMID 33961781]; TUBA1A (BioGRID) [PMID 33961781]; TUBA1B (IntAct/BioGRID) [PMID 31980649]; TUBA1C (IntAct/BioGRID) [PMID 31980649, 33961781]; TUBA4A (IntAct/BioGRID) [PMID 28514442, 31980649, 33961781]; TUBB (IntAct/BioGRID) [PMID 31980649, 33961781]; TUBB3 (BioGRID) [PMID 33961781]; TUBB4A (BioGRID) [PMID 33961781]; TUBB4B (IntAct/BioGRID) [PMID 31980649]; TXN (BioGRID) [PMID 26344197]; TXNDC5 (IntAct/BioGRID) [PMID 32707033]; UBA1 (IntAct/BioGRID) [PMID 32707033]; UBC (BioGRID) [PMID 27182664]; UBXN6 (BioGRID) [PMID 33961781]; UCHL1 (IntAct/BioGRID) [PMID 32707033].
MAP2K2 interacts with UIMC1 (IntAct/BioGRID) [PMID 32707033]; UTP3 (IntAct/BioGRID) [PMID 32707033]; VASH2 (IntAct/BioGRID) [PMID 32707033]; VPS13C (BioGRID) [PMID 33961781]; WASL (BioGRID) [PMID 35831314]; WDR5 (BioGRID) [PMID 33022573]; WDR59 (BioGRID) [PMID 33961781]; WDR6 (BioGRID) [PMID 33961781]; WDR83 (BioGRID) [PMID 15118098]; XPO1 (IntAct/BioGRID) [PMID 26673895, 32707033]; YWHAB (IntAct/BioGRID) [PMID 10409742, 24255178, 31980649, 32707033, 35271311]; YWHAE (IntAct/BioGRID) [PMID 32707033, 35271311, 35831314]; YWHAG (IntAct/BioGRID) [PMID 32707033, 35271311, 36931259]; YWHAH (IntAct/BioGRID) [PMID 31980649, 32707033, 35271311, 36931259]; YWHAQ (IntAct/BioGRID) [PMID 31980649, 32707033, 35271311, 36931259]; YWHAZ (IntAct/BioGRID) [PMID 31980649, 35271311]; ZNF207 (BioGRID) [PMID 21988832]; ZNFX1 (BioGRID) [PMID 33961781].
MAP2K2 is in a complex with BRAF (CORUM) [PMID 17979178]; DIAPH1 (CORUM) [PMID 24639526]; DVL2 (CORUM) [PMID 24639526]; IQGAP1 (CORUM) [PMID 24639526]; LGR4 (CORUM) [PMID 24639526]; MAP2K1 (CORUM) [PMID 17979178, 24639526]; PTK2 (CORUM) [PMID 24639526]; PXN (CORUM) [PMID 24639526]; RSPO3 (CORUM) [PMID 24639526]; WASL (CORUM) [PMID 24639526]; YWHAE (CORUM) [PMID 17979178].